Set: Thyroid Stimulating Hormone (TSH) Secretion in Overt Hypothyroidism
Species: Homo sapiens
Database: Enrichr library Elsevier Pathway Collection
Set type: genes taking part in a curated pathway
Resource: http://www.transgene.ru/disease-pathways/

Genes (35):
ADRA1B, AVP, CCK, CGA, CREB1, DIO1, GAL, GATA2, GNA11, GNAQ, GRP, ITPR1, LEP, LEPR, MAP2K1, MAP2K2, MAPK1, MAPK3, MC4R, NPY, NPY1R, PDPK1, POU1F1, PRKCB, PROP1,
RAF1, SIRT1, SLC16A2, SST, SSTR2, THRA, THRB, TRH, TRHR, TSHB
